BL2466 (NCOA7)
Homo sapiens, Harmonizome dataset NURSA Protein Complexes

Set type: protein complex
Association: protein-protein complex associations by identification of protein in complex recovered using IP-MS
Measurement: protein complex by immuno-precipitation followed by mass spectrometry

Genes (310):
ACTB, ACTC1, ACTG1, ACTG2, ACTL6A, ACTR5, AHNAK, AHSA1, ALDH4A1, ALPK2, ANKRD62, ANLN, AP2B1, API5, ARHGAP18, ARHGEF2, B3GLCT, BANP, BTBD10, BYSL, BZW2, C4B, CACNA1B, CAMSAP2, CCAR2,
CCDC88A, CCT2, CCT4, CCT5, CCT6A, CCT7, CCT8, CD2BP2, CDC42EP4, CDC5L, CEP170, CEP192, CHD8, CKAP5, CLASP1, CLASP2, CNN2, CNOT1, CNOT11, CNOT2, CNOT7, CPSF6, CSAD, CTNNA1, CTNND1,
DCD, DCTN1, DDB1, DDX17, DDX21, DDX39A, DDX3Y, DDX5, DDX50, DHX9, DIAPH1, DIDO1, DNM2, DNM3, DSP, EBNA1BP2, EEF1A1, EEF1A2, EEF1G, EIF3M, EIF4A2, EIF4A3, EIF4G1, EIF4G3, EPRS1,
EXOC4, EXOSC9, FASN, FEN1, FKBP15, FOXP4, FSD1L, FYCO1, GAPVD1, GATAD2A, GATAD2B, GCN1, GTF2I, GTF2IRD2B, GTF3C2, GTF3C3, GTF3C4, GTF3C5, GTSE1, HCFC1, HDAC1, HDAC2, HELLS, HLTF, HNRNPA1,
HNRNPA2B1, HNRNPA3, HNRNPAB, HNRNPC, HNRNPD, HNRNPK, HNRNPM, HNRNPR, HNRNPU, HSP90AA1, HSP90AB1, HSPA1B, HSPA1L, HSPA2, HSPA5, HSPA6, HSPA8, HSPA9, HSPB1, HSPD1, HTR3E, ILF2, INTS1, IPO5, IQGAP1,
IQGAP2, ISY1, KCTD20, KHDRBS1, KIF14, KIF23, KIF2C, KLC3, KNSTRN, KPNA3, KPNA4, KPNB1, LMNA, LOC100129476, MAD1L1, MAGED2, MAML1, MAP2K1, MAP2K2, MAP4, MAP7D3, MARK1, MATN1, MATR3, MBD3,
MED13, MED17, MED24, MED4, MKI67, MLH1, MLKL, MORC3, MPO, MRPL10, MTA2, MTCL1, MTREX, MYH11, MYH9, NCBP1, NCOA5, NCOA7, NDRG1, NELFB, NFAT5, NUCLEOLIN, NUDC, NUDT16L1, NUDT21,
NUMA1, NUP205, PBRM1, PCBP1, PCBP2, PCBP3, PCMT1, PCMTD1, PDE3A, PDS5A, PDXDC1, PLXDC2, POLK, POLR1G, PPFIA1, PRKDC, PSMC6, PSMD11, PTBP1, PTPN18, PUF60, QKI, RACGAP1, RAD21, RAD21L1,
RAD50, RAG1, RBBP7, RBM39, RBMXL1, RCN1, RFC2, RFC3, RFC4, RFC5, RIF1, RNH1, RPA2, RPL10, RPL18, RPL19, RPL21, RPL29, RPL3, RPL6, RPL7, RPLP0, RPS2, RPS3, RPS3A,
RPS4Y1, RPS8, RRM2, RRN3, RUVBL1, RUVBL2, SAFB, SAFB2, SATB2, SCAF8, SEC16A, SEPTIN2, SEPTIN8, SEPTIN9, SET, SH3PXD2A, SLTM, SMAD7, SMARCA4, SMARCB1, SMARCC2, SMC1A, SMC2, SMC3, SMC4,
SNRNP200, SNRPA, SPAG5, SPIN1, SRF, SRSF11, STAG1, STAG2, STAT5B, SUMO2, SYMPK, SYNE2, TANC1, TARDBP, TBK1, TCOF1, TLN1, TNPO2, TOP2A, TOP2B, TP53BP1, TPR, TRIM21, TRIM28, TRIM37,
TRIP11, TRIP13, TRRAP, TSC2, TUBA1C, TUBA3E, TUBB, TUBB2A, TUBB4B, TUBB6, TUBG2, U2AF1, UBA52, UBR5, UBXN1, UNC45A, USP28, VIM, VSIG4, WAPL, WDR5, WDR74, WRNIP1, XPO1, XRCC5,
XRCC6, YBX1, YWHAE, ZBTB21, ZBTB3, ZFC3H1, ZNF185, ZNF326, ZNF609, ZNF777
